GO term: negative regulation of transforming growth factor beta2 production
Species: Bos taurus
Database: Gene Ontology annotations
Description: Any process that stops, prevents, or reduces the frequency, rate, or extent of production of transforming growth factor-beta2.
Identifier: GO:0032912
Synonyms: down regulation of transforming growth factor-beta2 production; down-regulation of transforming growth factor-beta2 production; downregulation of transforming growth factor-beta2 production; negative regulation of TGF-B2 production; negative regulation of TGFB2 production; negative regulation of transforming growth factor-beta2 production
Parent terms: is a regulation of transforming growth factor beta2 production; is a negative regulation of transforming growth factor beta production
Regulates: negatively regulates transforming growth factor beta2 production
Aspect: biological process
Evidence codes: IEA electronic annotation

Genes annotated directly (1):
- GATA6 (GATA binding protein 6): involved in, IEA
